# regulation of monoatomic ion transmembrane transport

Organism: Arabidopsis thaliana
Source: Gene Ontology annotations
Aspect: biological process
Evidence codes: IEA electronic annotation; IMP mutant phenotype; ISS sequence or structural similarity

Any process that modulates the frequency, rate or extent of the directed movement of ions from one side of a membrane to the other.

Genes annotated directly (3):
- AT1G45170 (outer envelope pore 24B-like protein): involved in, IEA; ISS
- AT5G42960 (outer envelope pore 24B-like protein): involved in, IEA; ISS
- PHR1: acts upstream of or within, IMP PMID:34048950

Further genes annotated to more specific terms (12):
- AT1G53110 (proton pump-interactor)
- PPI2 (proton pump interactor 2)
- AT5G36780 (proton pump-interactor)
- PP2CA (protein phosphatase 2CA)
- AT1G05805 (basic helix-loop-helix (bHLH) DNA-binding superfamily protein)
- PPI1 (proton pump interactor 1)
- MIZ1 (MIZU-KUSSEI-like protein (Protein of unknown function, DUF617))
- CRY1 (cryptochrome 1)
- PHOT1 (phototropin 1)
- ARF2 (auxin response factor 2)
- FBH3 (basic helix-loop-helix (bHLH) DNA-binding superfamily protein)
- AT5G36690 (proton pump-interactor)

Identifier: GO:0034765
Synonyms: regulation of ion membrane transport; regulation of transmembrane ion transport
Parent terms: is a regulation of transmembrane transport; is a regulation of monoatomic ion transport
Regulates: regulates monoatomic ion transmembrane transport
Child terms with annotated genes: negative regulation of monoatomic ion transmembrane transport (2); positive regulation of monoatomic ion transmembrane transport (2); regulation of monoatomic anion transmembrane transport (2); regulation of monoatomic cation transmembrane transport (10)
